# Interleukin 1 Receptor Antagonist Protein

Organism: Homo sapiens
Source: Enrichr library PhenGenI Association 2021
Set type: genes mapped to variants associated with a trait
Resource: https://www.ncbi.nlm.nih.gov/gap/phegeni

Genes (45):
- AASDHPPT (aminoadipate-semialdehyde dehydrogenase-phosphopantetheinyl transferase)
- ARSB (arylsulfatase B)
- ATG5 (autophagy related 5)
- CBX1P5 (chromobox 1 pseudogene 5)
- DCLK1 (doublecortin like kinase 1)
- DSCAM (DS cell adhesion molecule)
- EI24P4 (EI24 pseudogene 4)
- EPDR1 (ependymin related 1)
- ERCC6L2-AS1 (ERCC6L2 antisense RNA 1)
- GALNT10 (polypeptide N-acetylgalactosaminyltransferase 10)
- GUCY1A2 (guanylate cyclase 1 soluble subunit alpha 2)
- HNRNPA1L3 (heterogeneous nuclear ribonucleoprotein A1 like 3)
- HNRNPA1P4 (heterogeneous nuclear ribonucleoprotein A1 pseudogene 4)
- HNRNPM (heterogeneous nuclear ribonucleoprotein M)
- IL1RN (interleukin 1 receptor antagonist)
- IL38 (interleukin 38)
- LINC00424 (long independently transcribed non-coding RNA 424)
- LINC01091 (long independently transcribed non-coding RNA 1091)
- MFAP3 (microfibril associated protein 3)
- MYL12B (myosin light chain 12B)
- NME1P1 (NME/NM23 nucleoside diphosphate kinase 1 pseudogene 1)
- NPVF (neuropeptide VF precursor)
- OCA2 (OCA2 melanosomal transmembrane protein)
- PDE10A (phosphodiesterase 10A)
- PLPP7 (phospholipid phosphatase 7 (inactive))
- PRRC2B (proline rich coiled-coil 2B)
- PSAT1P4 (phosphoserine aminotransferase 1 pseudogene 4)
- PSMA7P1 (proteasome subunit alpha 7 pseudogene 1)
- RALYL (RALY RNA binding protein like)
- RGS6 (regulator of G protein signaling 6)
- RIPK2 (receptor interacting serine/threonine kinase 2)
- RNA5SP272 (RNA, 5S ribosomal pseudogene 272)
- RPL19P4 (ribosomal protein L19 pseudogene 4)
- RPL31P59 (ribosomal protein L31 pseudogene 59)
- RPL7P59 (ribosomal protein L7 pseudogene 59)
- SMYD3 (SET and MYND domain containing 3)
- STARD3NL (STARD3 N-terminal like)
- STAT1 (signal transducer and activator of transcription 1)
- STK32A (serine/threonine kinase 32A)
- TBC1D22A (TBC1 domain family member 22A)
- TEKT4P3 (tektin 4 pseudogene 3)
- UBA52P1 (ubiquitin A-52 residue ribosomal protein fusion product 1 pseudogene 1)
- UNGP1 (uracil-DNA glycosylase pseudogene 1)
- VAC14 (VAC14 component of PIKFYVE complex)
- ZBTB44 (zinc finger and BTB domain containing 44)
